Organism: Homo sapiens
Source: Rat Genome Database disease ontology annotations
Further genes annotated only to more specific terms: 5576
Evidence codes: IAGP association of genotype and phenotype; ISO sequence orthology

Genes annotated directly (29):
- SPTBN2 (spectrin beta, non-erythrocytic 2): IAGP from ClinVar PMID:25401298
- NAXD (NAD(P)HX dehydratase): IAGP from ClinVar PMID:25741868
- SPG11 (SPG11 vesicle trafficking associated, spatacsin): IAGP from ClinVar PMID:19105190; IAGP from ClinVar PMID:25741868
- DMD (dystrophin): IAGP from ClinVar PMID:16199547
- PLEC (plectin): IAGP from ClinVar PMID:25741868
- GLI1 (GLI family zinc finger 1): IAGP from ClinVar PMID:25741868
- MAPK8IP3 (mitogen-activated protein kinase 8 interacting protein 3): IAGP from ClinVar PMID:25741868
- POMT2 (protein O-mannosyltransferase 2): IAGP from ClinVar PMID:25741868
- SLC26A3 (solute carrier family 26 member 3): IAGP from ClinVar PMID:25741868
- KIF1A (kinesin family member 1A): IAGP from ClinVar PMID:25741868
- CABP2 (calcium binding protein 2): IAGP from ClinVar PMID:25741868
- SART3 (spliceosome associated factor 3, U4/U6 recycling protein): IAGP from ClinVar PMID:37296101
- LAMA2 (laminin subunit alpha 2): IAGP from ClinVar PMID:18700894
- CACNA1A (calcium voltage-gated channel subunit alpha1 A): IAGP from ClinVar PMID:25741868
- NPR3 (natriuretic peptide receptor 3): ISO PMID:10468599
- MFN2 (mitofusin 2): IAGP from ClinVar PMID:21326314
- CYP27A1 (cytochrome P450 family 27 subfamily A member 1): IAGP from ClinVar PMID:10430841
- ERCC6 (ERCC excision repair 6, chromatin remodeling factor): IAGP from ClinVar PMID:18628313
- DOK7 (docking protein 7): IAGP from ClinVar PMID:25741868
- GNE (glucosamine (UDP-N-acetyl)-2-epimerase/N-acetylmannosamine kinase): IAGP from ClinVar PMID:12497639
- COL6A2 (collagen type VI alpha 2 chain): IAGP from ClinVar PMID:25741868
- TANC2 (tetratricopeptide repeat, ankyrin repeat and coiled-coil containing 2): IAGP from ClinVar PMID:25741868
- GNPTG (N-acetylglucosamine-1-phosphate transferase subunit gamma): IAGP from ClinVar PMID:25741868
- ATL1 (atlastin GTPase 1): IAGP from ClinVar PMID:15184642
- NDUFV1 (NADH:ubiquinone oxidoreductase core subunit V1): IAGP from ClinVar PMID:25741868
- MN1 (MN1 proto-oncogene, transcriptional regulator): IAGP from ClinVar PMID:25741868
- MRE11 (MRE11 double strand break repair nuclease): IAGP from ClinVar PMID:10612394
- STUB1 (STIP1 homology and U-box containing protein 1): IAGP from ClinVar PMID:24719489
- DYSF (dysferlin): IAGP from ClinVar PMID:16010686

Disease: musculoskeletal system disease
A disease of anatomical entity that occurs in the muscular and/or skeletal system.
Identifier: DOID:17
Synonyms: musculoskeletal disease; musculoskeletal diseases; orthopedic disorder; orthopedic disorders
Parent terms: is a disease of anatomical entity
Child terms with annotated genes: autoimmune disease of musculoskeletal system (997); musculoskeletal system cancer (1961); muscular disease (1404); bone disease (4013); cartilage disease (518); neuromuscular disease (1719); connective tissue disease (4520); BILIARY, RENAL, NEUROLOGIC, AND SKELETAL SYNDROME (1); Jaw Diseases (564); Foot Deformities (399); Musculoskeletal Abnormalities (1986); Foot Diseases (19); INTELLECTUAL DEVELOPMENTAL DISORDER WITH MUSCLE TONE ABNORMALITIES AND DISTAL SKELETAL DEFECTS (1); Hand Deformities (111); fasciitis (1)
